Organism: Homo sapiens
Source: GeneSigDB
Tissue: Lung not cancer
Study organism: Human
Platform: multiple platforms
Source paper: PMID 17108109, Table2a1

Genes (10):
NCAM1, ASCL1, TAC1, GRP, ENO2, UCHL1, CALCB, PENK, CHGA, SCG2

Signature: Lung_not_cancer_Carolan06_11genes
Table 2a. Microarray assessment of neuroendocrine cell?specific genes in normal nonsmokers  normal smokers  smokers with early COPD  and smokers with established COPD
